Regulon: ATAF1 binding targets
Species: Arabidopsis thaliana
Database: Plant Cistrome DAP-seq (O'Malley et al. 2016)
Family: NAC
Product: NAC (No Apical Meristem) domain transcriptional regulator superfamily protein
GEO sample: GSM1925577
Assay: DAP-seq on PCR-amplified, unmethylated leaf genomic DNA
Peaks: 1352
Target rule: peak summit from 1,000 bp upstream to 200 bp downstream of the gene start

Genes with a peak near their start (479):
ABCG30 ABCG35 ACR9 ADF6 AGL51 AGL83 AHBP-1B AKR4C8 ALDH10A9 AN ANNAT4 APC11 APK2A APP1 ASP3 AT1G02380 AT1G02816 AT1G04960 AT1G04970 AT1G05340 AT1G07760 AT1G07870 AT1G08350 AT1G09935 AT1G10440
AT1G12390 AT1G12960 AT1G16515 AT1G16520 AT1G20120 AT1G21320 AT1G21323 AT1G22660 AT1G22960 AT1G23510 AT1G26330 AT1G26761 AT1G26920 AT1G26970 AT1G28375 AT1G29195 AT1G29420 AT1G29830 AT1G30750 AT1G30860 AT1G31550 AT1G33020 AT1G33780 AT1G34060 AT1G43910
AT1G51035 AT1G51040 AT1G51820 AT1G51823 AT1G52820 AT1G52825 AT1G54095 AT1G59453 AT1G61470 AT1G61710 AT1G65140 AT1G65720 AT1G65810 AT1G66480 AT1G67860 AT1G70380 AT1G71170 AT1G71480 AT1G71680 AT1G73180 AT1G74410 AT1G76520 AT1G76954 AT1G77220 AT1G77910
AT1G78720 AT1G80720 AT2G01010 AT2G01023 AT2G03850 AT2G08986 AT2G18193 AT2G20150 AT2G22270 AT2G22590 AT2G22942 AT2G23450 AT2G25050 AT2G25052 AT2G25625 AT2G28690 AT2G29320 AT2G29340 AT2G31410 AT2G32050 AT2G32487 AT2G32795 AT2G33180 AT2G33690 AT2G34810
AT2G36650 AT2G37150 AT2G37160 AT2G39445 AT2G40205 AT2G41380 AT2G41480 AT2G43137 AT2G43138 AT2G43139 AT2G43610 AT2G44000 AT2G47890 AT3G01820 AT3G01830 AT3G02790 AT3G02930 AT3G03290 AT3G03970 AT3G03980 AT3G05130 AT3G05350 AT3G05860 AT3G09470 AT3G09480
AT3G09490 AT3G09505 AT3G09580 AT3G09590 AT3G10580 AT3G10815 AT3G10820 AT3G11385 AT3G11600 AT3G13610 AT3G13898 AT3G16330 AT3G16560 AT3G16660 AT3G16840 AT3G17152 AT3G19790 AT3G20710 AT3G20720 AT3G22070 AT3G23171 AT3G23690 AT3G24260 AT3G26539 AT3G27416
AT3G27420 AT3G28610 AT3G30390 AT3G41979 AT3G43250 AT3G44783 AT3G45220 AT3G45230 AT3G46420 AT3G46668 AT3G48180 AT3G48860 AT3G49725 AT3G49980 AT3G50650 AT3G50665 AT3G50751 AT3G51090 AT3G51320 AT3G51325 AT3G51390 AT3G52240 AT3G52250 AT3G52680 AT3G53040
AT3G53611 AT3G53930 AT3G54550 AT3G54680 AT3G56140 AT3G56250 AT3G56420 AT3G57540 AT3G57700 AT3G57710 AT3G58270 AT3G60110 AT3G60670 AT3G60910 AT3G61670 AT3G63290 AT4G00752 AT4G01130 AT4G01810 AT4G02230 AT4G03290 AT4G03405 AT4G03410 AT4G10160 AT4G10930
AT4G10955 AT4G11730 AT4G12580 AT4G14100 AT4G15460 AT4G15610 AT4G15755 AT4G16146 AT4G16563 AT4G16720 AT4G16930 AT4G17840 AT4G18180 AT4G21620 AT4G22592 AT4G22820 AT4G23780 AT4G24030 AT4G26830 AT4G30310 AT4G31240 AT4G31248 AT4G31520 AT4G31530 AT4G33070
AT4G33150 AT4G33860 AT4G35670 AT4G35820 AT4G36052 AT4G36390 AT4G36530 AT4G37560 AT4G37810 AT4G39670 AT5G03420 AT5G04760 AT5G05050 AT5G08720 AT5G10340 AT5G10620 AT5G10660 AT5G10946 AT5G13760 AT5G14850 AT5G14860 AT5G15190 AT5G16010 AT5G19930 AT5G25260
AT5G25430 AT5G26622 AT5G28920 AT5G37000 AT5G37220 AT5G37320 AT5G38940 AT5G39940 AT5G41020 AT5G41030 AT5G41730 AT5G41740 AT5G41850 AT5G42895 AT5G43570 AT5G44970 AT5G45200 AT5G46105 AT5G47190 AT5G47635 AT5G49350 AT5G49600 AT5G50995 AT5G53440 AT5G54130
AT5G55180 AT5G55860 AT5G56075 AT5G57330 AT5G57610 AT5G57910 AT5G59250 AT5G59540 AT5G60070 AT5G60280 AT5G62620 AT5G66270 AT5G67350 AT5G67385 AT5G67488 ATBETAFRUCT4 ATG13 ATG18B ATMRK1 ATMYC1 BG3 BGAL4 BHLH101 BPS3 BT4
CAF1 CCH CDT1 CHR8 CID13 CYP702A1 CYP702A3 CYP709B1 CYP710A1 CYP71A15 CYP76C2 D2HGDH DBP1 DEG5 DELTA-OAT DMP7 DOX1 DYT1 ECP63 EFR EIR1 ELP2 emb1027 EMB2279 EXPA16
FAD5 FAD6 FAP2 FBW2 FKBP53 FLA10 FLS5 GA2OX7 GAD5 GBF2 GGP3 GLR2.5 GLY3 GLYI7 GMD1 GOX1 GOX3 GPAT2 GRI GSTU4 GSTU7 HAE HAI1 HAT3.1 HB-3
HGO HMT3 HSP70 ILL5 IQD1 IQD20 ITPK1 IVD KCS7 LAS1 LCR54 LCR57 LEA14 LPPepsilon2 MAPKKK17 MEB1 MFDX1 MGL MIR156d MIR156e MIR395a MIR824 MIR843 MS2 MT2A
MYB111 MYB16 MYB20 MYB31 MYB49 MYB67 NAC052 NATA1 NPGR1 NRT1.8 NRT2.5 NRT2:1 OFP17 ORG1 OTP84 PAP1 PD1 PES1 PHT3;2 PHV PIRL3 PLC5 PLT2 PME3 PP2-A8
pPLAIIIbeta PSAH-1 PUB24 PUP1 PUP15 RAB1A RAD5 RALFL17 RCAR1 RD21A RDUF1 RFL1 RK3 RLK1 RLP30 RMA1 RMF RPA32B RPB5D RPI2 RRA1 SAT32 SAUR19 SBT3.5 SCP2
SCPL27 SDH2-1 SERAT2;1 SFR2 SHB1 SHH1 SHN1 SK42 SKIP1 sks14 SNL6 SNRK2.5 SNX2a SOL1 SPPL2 STP14 SUMO1 SUS3 SYP122 TBL24 TET8 THO7 TIL TOZ TPL
TPPG TPS02 TPS03 TRE1 TRX2 TRXF2 TT16 TT8 U3D UBP18 UBQ11 UGE5 UGT74D1 UGT76E12 UGT84A2 UGT85A2 UGT89B1 UKL5 UMAMIT24 UNE1 UXS3 VPS15 VSP1 WRKY26 WRNEXO
XERO1 YSL2 ZFP2 ZPR1
